Organism: Homo sapiens
Source: Probes & Drugs

Targets (9):
- ADRA1D (adrenoceptor alpha 1D): antagonist; biochemical pActivity 8.91; drug target
- KCNH2 (potassium voltage-gated channel subfamily H member 2): biochemical pActivity 5.35
- ADRA2B (adrenoceptor alpha 2B): biochemical pActivity 5.77
- ADRA1A (adrenoceptor alpha 1A): antagonist; biochemical pActivity 8.91; drug target
- ADRA2A (adrenoceptor alpha 2A): cellular pActivity 4.96
- CACNA1C (calcium voltage-gated channel subunit alpha1 C): cellular pActivity 4.22
- DRD3 (dopamine receptor D3): biochemical pActivity 4.68
- ADRA1B (adrenoceptor alpha 1B): antagonist; biochemical pActivity 8.91; drug target
- ADRA2C (adrenoceptor alpha 2C): biochemical pActivity 6.26

Compound: BUNAZOSIN
